Gene set: PMC8853518-pcbi.1009800.s007.xlsx-M Fatty Acid PPAR-Unnamed 4 PPARA
Species: Homo sapiens
Database: Enrichr library Rummagene transcription factors
Study: PMC8853518
Set type: gene sets mined from supplementary tables of open-access papers
Resource: https://rummagene.com/

Genes (25):
ABRAXAS1, ACAA2, ACACB, ACSBG1, ALDH3A2, AMDHD2, ARHGEF5, CYCS, DDX23, ECHDC1, ECHS1, EXOC3, F8, FLAD1, HSD17B11, HSPB8, LGALS1, LSS, MIF, MTAP, NAMPT, NRG4, NUDT2, RAB4B, TAF6
